Organism: Homo sapiens
Source: miEAA, miRWalk Pathways mature

microRNAs (18):
- hsa-miR-877-3p
- hsa-miR-106b-5p
- hsa-miR-23b-3p
- hsa-miR-320a-3p
- hsa-miR-1226-3p
- hsa-miR-186-5p
- hsa-miR-221-3p
- hsa-miR-26b-5p
- hsa-miR-335-5p
- hsa-miR-1-3p
- hsa-miR-100-5p
- hsa-miR-222-3p
- hsa-miR-32-5p
- hsa-miR-615-3p
- hsa-miR-375-3p
- hsa-miR-497-5p
- hsa-miR-92a-3p
- hsa-miR-10a-5p

microRNA set: P02736 Coenzyme A biosynthesis
